Abnormal Enamel Morphology MP:0002576
Mus musculus, Enrichr library MGI Mammalian Phenotype Level 4 2024

Set type: genes associated with a phenotype
Resource: http://www.informatics.jax.org/

Genes (25):
- Amelx (amelogenin, X-linked)
- Amtn (amelotin)
- Cnnm4 (cyclin M4)
- Eda (ectodysplasin-A)
- Edaradd (EDAR associated via death domain)
- Enam (enamelin)
- Fam20a (FAM20A, golgi associated secretory pathway pseudokinase)
- Itga11 (integrin alpha 11)
- Klk4 (kallikrein related-peptidase 4 (prostase, enamel matrix, prostate))
- Lama3 (laminin, alpha 3)
- Lrp4 (low density lipoprotein receptor-related protein 4)
- Ltbp3 (latent transforming growth factor beta binding protein 3)
- Mmp20 (matrix metallopeptidase 20 (enamelysin))
- Nfe2l2 (nuclear factor, erythroid derived 2, like 2)
- Pitx2 (paired-like homeodomain transcription factor 2)
- Postn (periostin, osteoblast specific factor)
- Ptch1 (patched 1)
- Relt (RELT tumor necrosis factor receptor)
- Rogdi (rogdi homolog)
- Runx2 (runt related transcription factor 2)
- Slc10a7 (solute carrier family 10 (sodium/bile acid cotransporter family), member 7)
- Slc24a4 (solute carrier family 24 (sodium/potassium/calcium exchanger), member 4)
- Tgfb1 (transforming growth factor, beta 1)
- Tnn (tenascin N)
- Vwde (von Willebrand factor D and EGF domains)
